# TG(18:3(9Z,12Z,15Z)/20:4(5Z,8Z,11Z,14Z)/22:6(4Z,7Z,10Z,13Z,16Z,19Z))[iso6]

Organism: Homo sapiens
Source: Harmonizome dataset HMDB Metabolites of Enzymes
Set type: metabolite
Association: protein-metabolite associations by manual literature curation
Measurement: association by literature curation

Genes (26):
- LPL (lipoprotein lipase)
- MOGAT2 (monoacylglycerol O-acyltransferase 2)
- CES1 (carboxylesterase 1)
- LIPE (lipase E, hormone sensitive type)
- PNPLA3 (patatin like domain 3, 1-acylglycerol-3-phosphate O-acyltransferase)
- P4HB (prolyl 4-hydroxylase subunit beta)
- PNLIPRP2 (pancreatic lipase related protein 2 (gene/pseudogene))
- PNLIP (pancreatic lipase)
- MGLL (monoglyceride lipase)
- PLB1 (phospholipase B1)
- LIPG (lipase G, endothelial type)
- APOC2 (apolipoprotein C2)
- PNPLA2 (patatin like domain 2, triacylglycerol lipase)
- GPAT3 (glycerol-3-phosphate acyltransferase 3)
- PNPLA4 (patatin like domain 4, phospholipase and triacylglycerol lipase)
- PNLIPRP3 (pancreatic lipase related protein 3)
- MOGAT1 (monoacylglycerol O-acyltransferase 1)
- DGAT2 (diacylglycerol O-acyltransferase 2)
- MOGAT3 (monoacylglycerol O-acyltransferase 3)
- PNLIPRP1 (pancreatic lipase related protein 1)
- LIPC (lipase C, hepatic type)
- PLIN4 (perilipin 4)
- MTTP (microsomal triglyceride transfer protein)
- LIPF (lipase F, gastric type)
- DGAT1 (diacylglycerol O-acyltransferase 1)
- CEL (carboxyl ester lipase)

Link: http://www.hmdb.ca/metabolites/HMDB10516
